increased chromosomal stability
Mus musculus, Mouse Genome Informatics, Mammalian Phenotype annotations of single-gene genotypes

decrease in the probability that whole chromosomes or pieces of chromosomes are gained or lost during cell division, resulting in an imbalance in the number of chromosomes per cell (aneuploidy) and an reduced rate of loss of heterozygosity

Identifier: MP:0010095
Parent terms: is a abnormal chromosome stability

Genes whose perturbation gives this phenotype (2):
- Zscan5b (zinc finger and SCAN domain containing 5B): Zscan5b<tm1Thama>/Zscan5b<tm1Thama> PMID:31155506
- Tbc1d10a (TBC1 domain family, member 10a): Tbc1d10a<tm2a(EUCOMM)Wtsi>/Tbc1d10a<tm2a(EUCOMM)Wtsi> PMID:24652767
